Gene set: GOBP_REGULATION_OF_TESTOSTERONE_BIOSYNTHETIC_PROCESS
Species: Homo sapiens
Database: MSigDB 2026.2.Hs, GO biological process
Description: regulation of testosterone biosynthetic process
Exact source: GO:2000224

Members (8):
- WNT4 (Wnt family member 4)
- FANCD2OS (FANCD2 opposite strand)
- GPRC6A (G protein-coupled receptor class C group 6 member A)
- BGLAP (bone gamma-carboxyglutamate protein)
- GGCX (gamma-glutamyl carboxylase)
- DKKL1 (dickkopf like acrosomal protein 1)
- CREB1 (cAMP responsive element binding protein 1)
- AKR1C3 (aldo-keto reductase family 1 member C3)
